Disease: intellectual developmental disorder, autosomal recessive 82
Species: Homo sapiens
Database: GenCC gene-disease validity submissions
Identifier: MONDO:0968944

Genes (1):
- NSUN6 (NOP2/Sun RNA methyltransferase 6): strong (autosomal recessive, PanelApp Australia) PMID:37226891
